Organism: Homo sapiens
Source: Harmonizome dataset HPO Gene-Disease Associations
Set type: phenotype
Association: gene-phenotype associations by mapping disease genes to disease phenotypes
Measurement: association by data aggregation

Genes (132):
- A2ML1 (alpha-2-macroglobulin like 1)
- ABCD4 (ATP binding cassette subfamily D member 4)
- ACTA2 (actin alpha 2, smooth muscle)
- ACVRL1 (activin A receptor like type 1)
- ADAMTSL2 (ADAMTS like 2)
- AGGF1 (angiogenic factor with G-patch and FHA domains 1)
- AGPAT2 (1-acylglycerol-3-phosphate O-acyltransferase 2)
- ALMS1 (ALMS1 centrosome and basal body associated protein)
- ARHGAP31 (Rho GTPase activating protein 31)
- B3GLCT (beta 3-glucosyltransferase)
- BANF1 (barrier to autointegration nuclear assembly factor 1)
- BAZ1B (bromodomain adjacent to zinc finger domain 1B)
- BMPR2 (bone morphogenetic protein receptor type 2)
- BRAF (B-Raf proto-oncogene, serine/threonine kinase)
- BSCL2 (BSCL2 lipid droplet biogenesis associated, seipin)
- CACNA1D (calcium voltage-gated channel subunit alpha1 D)
- CAV1 (caveolin 1)
- CCDC22 (CCC complex scaffolding subunit CCDC22)
- CCN2 (cellular communication network factor 2)
- CCNQ (cyclin Q)
- CCR6 (C-C motif chemokine receptor 6)
- CHST3 (carbohydrate sulfotransferase 3)
- CLCN7 (Cl-/H+ antiporter 7)
- CLIP2 (CAP-Gly domain containing linker protein 2)
- COL1A1 (collagen type I alpha 1 chain)
- COL1A2 (collagen type I alpha 2 chain)
- COL3A1 (collagen type III alpha 1 chain)
- COX7B (cytochrome c oxidase subunit 7B)
- CRELD1 (CRELD disulfide isomerase 1)
- CRTAP (cartilage associated protein)
- DOCK6 (dedicator of cytokinesis 6)
- EFEMP2 (EGF-like fibulin extracellular matrix protein 2)
- EIF2AK4 (eukaryotic translation initiation factor 2 alpha kinase 4)
- ELN (elastin)
- ENG (endoglin)
- EOGT (EGF domain specific O-linked N-acetylglucosamine transferase)
- FADD (Fas associated via death domain)
- FBLN5 (fibulin 5)
- FBN1 (fibrillin 1)
- FIG4 (FIG4 phosphoinositide 5-phosphatase)
- FLNA (filamin A)
- FOS (Fos proto-oncogene, AP-1 transcription factor subunit)
- FOXF1 (forkhead box F1)
- GATA4 (GATA binding protein 4)
- GATA6 (GATA binding protein 6)
- GBA1 (glucosylceramidase beta 1)
- GDF1 (growth differentiation factor 1)
- GDF2 (growth differentiation factor 2)
- GJA1 (gap junction protein alpha 1)
- GPC6 (glypican 6)
- GTF2I (general transcription factor IIi)
- GTF2IRD1 (GTF2I repeat domain containing 1)
- HBB (hemoglobin subunit beta)
- HLA-B (major histocompatibility complex, class I, B)
- HLA-DRB1 (major histocompatibility complex, class II, DR beta 1)
- HSPG2 (heparan sulfate proteoglycan 2)
- IDUA (alpha-L-iduronidase)
- IFT43 (intraflagellar transport 43)
- IKBKG (inhibitor of nuclear factor kappa B kinase regulatory subunit gamma)
- IL12B (interleukin 12B)
- IRF5 (interferon regulatory factor 5)
- JAG1 (jagged canonical Notch ligand 1)
- JAK2 (Janus kinase 2)
- KAT6B (lysine acetyltransferase 6B)
- KIAA0319L (KIAA0319 like)
- KRAS (KRas proto-oncogene, GTPase)
- LIFR (LIF receptor subunit alpha)
- LIMK1 (LIM domain kinase 1)
- LIPA (lipase A, lysosomal acid type)
- LTBP4 (latent transforming growth factor beta binding protein 4)
- MAP2K1 (mitogen-activated protein kinase kinase 1)
- MAP2K2 (mitogen-activated protein kinase kinase 2)
- MGP (matrix Gla protein)
- MITF (melanocyte inducing transcription factor)
- MLX (MAX dimerization protein MLX)
- MPL (MPL proto-oncogene, thrombopoietin receptor)
- MT-CO1 (mitochondrially encoded cytochrome c oxidase I)
- MT-CO2 (mitochondrially encoded cytochrome c oxidase II)
- MT-CO3 (mitochondrially encoded cytochrome c oxidase III)
- MT-ND1 (mitochondrially encoded NADH dehydrogenase 1)
- MT-ND4 (mitochondrially encoded NADH dehydrogenase 4)
- MT-ND5 (mitochondrially encoded NADH dehydrogenase 5)
- MT-ND6 (mitochondrially encoded NADH dehydrogenase 6)
- MT-TF (mitochondrially encoded tRNA phenylalanine)
- MT-TH (mitochondrially encoded tRNA histidine)
- MT-TL1 (mitochondrially encoded tRNA leucine 1 (UUA/G))
- MT-TQ (mitochondrially encoded tRNA glutamine)
- MT-TS1 (mitochondrially encoded tRNA serine 1 (UCN))
- MT-TS2 (mitochondrially encoded tRNA serine 2 (AGU/C))
- MT-TW (mitochondrially encoded tRNA tryptophan)
- MYH7 (myosin heavy chain 7)
- NAA10 (N-alpha-acetyltransferase 10, NatA catalytic subunit)
- NFIX (nuclear factor I X)
- NFU1 (NFU1 iron-sulfur cluster scaffold)
- NKX2-5 (NK2 homeobox 5)
- NOD2 (nucleotide binding oligomerization domain containing 2)
- NOTCH1 (notch receptor 1)
- NOTCH2 (notch receptor 2)
- NRAS (NRAS proto-oncogene, GTPase)
- PAX6 (paired box 6)
- PDSS1 (decaprenyl diphosphate synthase subunit 1)
- PIGL (phosphatidylinositol glycan anchor biosynthesis class L)
- PTPN11 (protein tyrosine phosphatase non-receptor type 11)
- RAF1 (Raf-1 proto-oncogene, serine/threonine kinase)
- RBPJ (recombination signal binding protein for immunoglobulin kappa J region)
- RFC2 (replication factor C subunit 2)
- RIT1 (Ras like without CAAX 1)
- SARS2 (seryl-tRNA synthetase 2, mitochondrial)
- SCARB2 (scavenger receptor class B member 2)
- SFTPA2 (surfactant protein A2)
- SFTPB (surfactant protein B)
- SHOC2 (SHOC2 leucine rich repeat scaffold protein)
- SLC2A10 (solute carrier family 2 member 10)
- SLC37A4 (solute carrier family 37 member 4)
- SMAD4 (SMAD family member 4)
- SMAD9 (SMAD family member 9)
- SNAI2 (snail family transcriptional repressor 2)
- SNX10 (sorting nexin 10)
- SOS1 (SOS Ras/Rac guanine nucleotide exchange factor 1)
- SOX10 (SRY-box transcription factor 10)
- STRA6 (signaling receptor and transporter of retinol STRA6)
- TBL2 (transducin beta like 2)
- TBX2 (T-box transcription factor 2)
- TBX4 (T-box transcription factor 4)
- TCIRG1 (T cell immune regulator 1, ATPase H+ transporting V0 subunit a3)
- TGFBR1 (transforming growth factor beta receptor 1)
- TGFBR2 (transforming growth factor beta receptor 2)
- THPO (thrombopoietin)
- TNFSF11 (TNF superfamily member 11)
- WASHC5 (WASH complex subunit 5)
- WRN (WRN RecQ like helicase)
- ZEB2 (zinc finger E-box binding homeobox 2)

Set: abnormality of the pulmonary artery
An abnormality of the pulmonary artery. (Human Phenotype Ontology, HP_0004414)
Link: http://compbio.charite.de/hpoweb/showterm?id=HP:0004414
